ZNF121 (Homo sapiens): relations recorded in curated interaction databases

ZNF121 interacts with BARD1 (BioGRID) [PMID 22990118]; CARD9 (IntAct/BioGRID) [PMID 32296183]; CBX6 (BioGRID) [PMID 33961781]; CCAR2 (IntAct) [PMID 17314511]; CDX1 (IntAct/BioGRID) [PMID 28514442, 33961781]; EPB41L4B (BioGRID) [PMID 33961781]; EPHA10 (IntAct/BioGRID) [PMID 35384245]; GLI4 (BioGRID) [PMID 33961781]; GNL3 (BioGRID) [PMID 33961781]; H1-4 (BioGRID) [PMID 33961781]; H2AB2 (BioGRID) [PMID 33961781]; H2AB3 (BioGRID) [PMID 33961781]; KEAP1 (IntAct/BioGRID) [PMID 32296183]; KRTAP10-8 (IntAct/BioGRID) [PMID 32296183]; LRP4 (BioGRID) [PMID 33961781]; MAGEB2 (BioGRID) [PMID 33961781]; MAX (IntAct) [PMID 17314511]; MCM7 (IntAct) [PMID 17314511]; MPHOSPH8 (IntAct/BioGRID) [PMID 26496610]; MYC (IntAct/BioGRID) [PMID 17314511]; MYOD1 (IntAct/BioGRID) [PMID 35140242]; NOP53 (IntAct/BioGRID) [PMID 28514442]; NOTCH2 (BioGRID) [PMID 33961781]; PAX6 (IntAct/BioGRID) [PMID 35140242]; POLR2A (IntAct) [PMID 17314511].
ZNF121 interacts with PRKRA (BioGRID) [PMID 33961781]; RBAK (IntAct/BioGRID) [PMID 32296183]; RBM4 (IntAct/BioGRID) [PMID 28514442]; RPL23AP32 (BioGRID) [PMID 33961781]; RPL28 (BioGRID) [PMID 33961781]; RPS10 (BioGRID) [PMID 33961781]; RPS14 (IntAct/BioGRID) [PMID 28514442, 33961781]; RPSA (IntAct/BioGRID) [PMID 26186194, 28514442, 33961781]; SRSF5 (BioGRID) [PMID 33961781]; SRSF6 (BioGRID) [PMID 33961781]; TRIM41 (IntAct/BioGRID) [PMID 32296183]; ZBTB47 (BioGRID) [PMID 33961781]; ZBTB48 (IntAct/BioGRID) [PMID 28514442, 33961781]; ZKSCAN8 (BioGRID) [PMID 33961781]; ZNF169 (IntAct/BioGRID) [PMID 28514442, 33961781]; ZNF2 (IntAct/BioGRID) [PMID 28514442, 33961781]; ZNF286A (IntAct/BioGRID) [PMID 28514442, 33961781]; ZNF324B (IntAct/BioGRID) [PMID 28514442, 33961781]; ZNF467 (BioGRID) [PMID 33961781]; ZNF48 (BioGRID) [PMID 33961781]; ZNF512 (IntAct/BioGRID) [PMID 28514442]; ZNF835 (IntAct/BioGRID) [PMID 32296183]; ZNF837 (IntAct/BioGRID) [PMID 32296183].